# Ulnar deviation of the hand or of fingers of the hand

Organism: Homo sapiens
Source: Human Phenotype Ontology gene annotations

Genes with this phenotype in their diseases (9):
- MAFB (MAF bZIP transcription factor B): multicentric carpo-tarsal osteolysis with or without nephropathy (OMIM:166300)
- MUSK (muscle associated receptor tyrosine kinase): fetal akinesia deformation sequence 1 (OMIM:208150)
- MYH3 (myosin heavy chain 3): Freeman-Sheldon syndrome (OMIM:193700)
- NALCN (sodium leak channel, non-selective): Congenital limbs-face contractures-hypotonia-developmental delay syndrome (ORPHA:562528, frequent)
- PEX1 (peroxisomal biogenesis factor 1): peroxisome biogenesis disorder 1A (Zellweger) (OMIM:214100)
- PIEZO2 (piezo type mechanosensitive ion channel component 2): Gordon syndrome (OMIM:114300)
- SLC26A2 (solute carrier family 26 member 2): Atelosteogenesis type II (ORPHA:56304, frequent)
- TNNI2 (troponin I2, fast skeletal type): distal arthrogryposis type 2B1 (OMIM:601680)
- TPM2 (tropomyosin 2): arthrogryposis, distal, type 1A (OMIM:108120, 8/15)

Further genes annotated to more specific terms (61):
- BMPR1B (bone morphogenetic protein receptor type 1B)
- RAB3GAP2 (RAB3 GTPase activating non-catalytic protein subunit 2)
- HOXD13 (homeobox D13)
- ERI1 (exoribonuclease 1)
- FBN2 (fibrillin 2)
- RAB3GAP1 (RAB3 GTPase activating protein catalytic subunit 1)
- COL9A3 (collagen type IX alpha 3 chain)
- B9D2 (B9 domain containing 2)
- MED12 (mediator complex subunit 12)
- COL9A1 (collagen type IX alpha 1 chain)
- MYMK (myomaker, myoblast fusion factor)
- CRKL (CRK like proto-oncogene, adaptor protein)
- PAX3 (paired box 3)
- COMP (cartilage oligomeric matrix protein)
- ANKRD11 (ankyrin repeat domain 11)
- TNNT3 (troponin T3, fast skeletal type)
- PCDHGC4 (protocadherin gamma subfamily C, 4)
- ALG9 (ALG9 alpha-1,2-mannosyltransferase)
- TRAF7 (TNF receptor associated factor 7)
- MAN2C1 (mannosidase alpha class 2C member 1)
- SALL1 (spalt like transcription factor 1)
- RBM28 (RNA binding motif protein 28)
- WSB2 (WD repeat and SOCS box containing 2)
- LAMA5 (laminin subunit alpha 5)
- CILK1 (ciliogenesis associated kinase 1)
- COG1 (component of oligomeric golgi complex 1)
- PTRH2 (peptidyl-tRNA hydrolase 2)
- BCR (BCR activator of RhoGEF and GTPase)
- FAT4 (FAT atypical cadherin 4)
- CHRNG (cholinergic receptor nicotinic gamma subunit)
- FLNA (filamin A)
- MYBPC1 (myosin binding protein C1)
- GDF5 (growth differentiation factor 5)
- BICD2 (BICD cargo adaptor 2)
- HOXA13 (homeobox A13)
- TOP2B (DNA topoisomerase II beta)
- LBR (lamin B receptor)
- CD96 (CD96 molecule)
- ZEB2 (zinc finger E-box binding homeobox 2)
- TBX22 (T-box transcription factor 22)
- ADGRG6 (adhesion G protein-coupled receptor G6)
- DPYSL5 (dihydropyrimidinase like 5)
- RYR3 (ryanodine receptor 3)
- MYMX (myomixer, myoblast fusion factor)
- DHCR7 (7-dehydrocholesterol reductase)
- ASXL3 (ASXL transcriptional regulator 3)
- WNT7A (Wnt family member 7A)
- RBM8A (RNA binding motif protein 8A)
- DACT1 (dishevelled binding antagonist of beta catenin 1)
- SPART (spartin)
- BMP2 (bone morphogenetic protein 2)
- LIFR (LIF receptor subunit alpha)
- MAPK1 (mitogen-activated protein kinase 1)
- MAP3K7 (mitogen-activated protein kinase kinase kinase 7)
- HRAS (HRas proto-oncogene, GTPase)
- FRA10AC1 (FRA10A associated CGG repeat 1)
- PIK3CA (phosphatidylinositol-4,5-bisphosphate 3-kinase catalytic subunit alpha)
- TGDS (TDP-glucose 4,6-dehydratase)
- SHOX (SHOX homeobox)
- TBX5 (T-box transcription factor 5)
- COL9A2 (collagen type IX alpha 2 chain)

Identifier: HP:0001193
Parent terms: is a Deviation of the hand or of fingers of the hand
Child terms with annotated genes: Ulnar deviation of finger (38); Ulnar deviation of the hand (34)
